Organism: Homo sapiens
Source: ChEA3 tissue library, breast
Content: genes co-expressed with the factor in samples of this tissue

Co-expressed genes (300):
HMGA1 ADORA2B HPCAL1 CDC42EP2 TOMM34 COL13A1 CTNNAL1 TMEM92 EBNA1BP2 PGBD1 FOXA2 REXO2 EMP3 SYDE1 STAMBPL1 AXL BYSL CLIC1 EIF6 EXT1 CAVIN3 FZD2 POC1A PPP1R18 CCRL2
NCEH1 C9orf40 CCN1 PLAUR EPHA2 AC009237.16 MARCHF4 MAP7D3 PHLDA1 PFN1 RNF8 NOG KIFC3 CDC42EP3 TOR4A NGF PHF19 PALM2AKAP2 PLAC8 PELO CCDC85B MSANTD3 SLC43A3 KCTD14 ACSL5
CORO1C HBEGF INPP1 LAYN CDC20 ERCC2 MSN FTSJ1 FANCE FOXQ1 AC009237.17 AC009238.7 CPOX CDCA7L PPIL1 KRTAP2-3 PLP2 XAGE1A CKAP2L GSTO1 PTTG1 ALG1L5P DNMBP S100A6 SNAPC1
E2F7 KRABD1 TOX2 TMEM171 KISS1 CUTA TUBA1C KLHL4 S100A5 ADAM8 PFDN1 MTCH1 CDH4 NFKBIE MAMLD1 AATF KIFC1 IGFBPL1 ARHGEF18 CAPG TRAM2 MRPL14 PPP2R5D HSD17B11 GPAT2
GATA6 NUDC TYMS EHD1 MRPL17 UBASH3B SLC16A3 CHST11 NT5E SNRPC NDUFAF2 NOL7 VIM PBDC1 ETV1 DNTTIP1 SLC36A4 DRAP1 CAPN2 ADSL BAG2 AC009238.8 NCAPG PLIN3 HOXD1
ADRB2 BDNF TCF19 HJURP NECTIN3 AURKB CFL2 CDCP1 SH2B3 MAPK14 KIF2C LYAR CLDND1 FLNC EXOSC9 HYI ANKRD1 WDR1 RGMB DUSP5 ARL2 USB1 UBE2C RP1-186E20.1 NELFE
HMSD SRPK1 ASB1 PVR SMURF2 CDC37P1 ZNF697 CHST7 UCHL3 ACO1 BCAR3 EPHB2 SERTAD2 C11orf68 ANXA5 IL11 BCL2L1 PFDN2 MICAL2 PAK1IP1 IKBIP EEF1E1 GEMIN4 KHDRBS3 TCEAL9
IGF2BP2 CCNJL RAB34 FRMD6 CCDC86 BUB1 CCDC124 GTSE1 ETS1 IL1RAPL1 DCUN1D5 HRH1 GADD45GIP1 CSF2 MED31 MRPS10 EPHX4 IFRD2 EFHD2 ENO1 EIF5A LARP6 XAGE1B DIAPH3 MED20
RTN4 ARF4 LRRC42 TNIP1 SPRY4 AP2S1 PFKP TOMM6 ELK3 ETV4 MSRA SHC3 CPNE1 MALSU1 PSMD2 EPDR1 TARS1 RP11-793I11.1 FEZ2 SPDL1 PGM1 LONRF3 CKLF WDR46 STK32C
RAB11FIP5 ZC3H12C LDHA MEA1 ELP6 FAM171A1 FKBP1A ABL2 CDCA8 SAP30 EIF5A2 MUSK PIMREG DDX10 RP11-529A4.4 PGAM1 GAR1 TBCC GPN3 GBE1 DCTD DTYMK NAGS SMIM13 GSDME
RP11-322E11.6 BABAM1 PHC2 CLCF1 ACOT7 MAPRE1 ARHGEF28 MAGOH BNIP3 TUBB6 SUPT3H ERRFI1 AJUBA ACOT9 LGALS1 F2RL1 LRRC20 ENTR1P1 EMC6 MGAT2 TBC1D2 GTF2F2 PSMD13 CARS1 BBS7
CCNA2 RP11-84C10.1 RPP30 EIF2S2 G0S2 NIBAN2 RRP36 MAD1L1 TAP2 MRPL52 YRDC IER3 CCDC82 QSOX1 DSN1 S100A3 EIF3I RCN1 SRM KTI12 RPL13AP20 HYLS1 ECI2 UBLCP1 CTC-756D1.1

Transcription factor: FOSL1 (FOS like 1, AP-1 transcription factor subunit)
